Gene list: histone acetyltransferase activity (H4-K16 specific) (GO:0046972)
Species: Danio rerio
Database: FishEnrichr library GO Molecular Function 2018
Set type: genes annotated to a Gene Ontology molecular function

Genes (9):
mcrs1, kansl1a, kansl3, kansl1b, kansl1l, phf20b, phf20a, kat8, kansl2
